mediator complex binding
Saccharomyces cerevisiae S288C, Gene Ontology annotations

Binding to a mediator complex. The mediator complex is a protein complex that interacts with the carboxy-terminal domain of the largest subunit of RNA polymerase II and plays an active role in transducing the signal from a transcription factor to the transcriptional machinery. The Saccharomyces complex contains several identifiable subcomplexes: a head domain comprising Srb2, -4, and -5, Med6, -8, and -11, and Rox3 proteins; a middle domain comprising Med1, -4, and -7, Nut1 and -2, Cse2, Rgr1, Soh1, and Srb7 proteins; a tail consisting of Gal11p, Med2p, Pgd1p, and Sin4p; and a regulatory subcomplex comprising Ssn2, -3, and -8, and Srb8 proteins. Metazoan mediator complexes have similar modular structures and include homologs of yeast Srb and Med proteins.

Identifier: GO:0036033
Parent terms: is a protein-containing complex binding
Aspect: molecular function
Evidence codes: EXP inferred from experiment; IDA direct assay; IMP mutant phenotype; IPI physical interaction; NAS non-traceable author statement

Genes annotated directly (3):
- TUP1 (chromatin-silencing transcriptional regulator TUP1): enables, IDA PMID:11226276; IPI with SSN3 (has input SSN3) PMID:11226276
- GCN4 (amino acid starvation-responsive transcription factor GCN4): enables, EXP (has input GAL11; has input GAL11) PMID:22195967; IPI with GAL11 PMID:22195967
- SWI5 (DNA-binding transcription factor SWI5): enables, IMP PMID:11562354; IPI with GAL11 (has input GAL11) PMID:11562354

Complexes and other annotated entities (1):
- CKM complex: enables, NAS PMID:12200444
